CUX2 (cut like homeobox 2)
Homo sapiens, ChEA3 tissue library, circulatory

Content: genes co-expressed with the factor in samples of this tissue

Co-expressed genes (300):
KRT8P34, CD19, DCANP1, REXO1L2P, ALB, FGA, CRP, GOLGA2P9, DMRTC1B, HMGB3P20, DMRTC1, FAM9A, PDX1, TRBV7-4, REG3A, IGKJ5, AL121578.7, SPRR3, SBK1, DUX4L25, CT476828.20, CCER1, SPATA31E2P, AC004019.10, KRTAP13-4,
WDR87, KRTAP24-1, RP11-432M8.5, IGKV2D-24, OR4A6P, RP11-814E24.1, CH17-224D4.1, RP11-93H10.1, AC013439.4, AC079248.1, OR6C65, MROH7, RP5-945F2.1, OR4H12P, PNPT1P2, IGHJ6, RP11-361M4.1, OR5BR1P, ZNF585B, IGHD, PPP1R26P3, CTD-3187F8.6, VN1R53P, FAM90A10, PPIAL4G,
TOX3, AC245015.1, IGHV3-25, OR2H1, OR2W1, POU5F1P7, RP11-468N14.11, TRBV5-7, BTBD19, HLA-V, CH17-212P11.5, GHC-1077H7.2, TARM1, PIPSL, GABRA2, RP1-292L20.2, GRM2, NOS2P4, TRIM71, TNFRSF13B, DUX4L19, CYP4F9P, HAUS8P1, OR11J2P, RP1-197J16.2,
RP11-529A4.16, RP13-24G8.2, SYF2P1, VN1R104P, RP11-844G16.1, HLA-F, BORCS8, RP11-436M15.1, FAM30C, SAGE2P, KCNJ6, CYP11B1, GABRA1, RP11-170L3.6, MUC7, KIR2DL4, C9orf152, POU2AF1, CRNN, RP11-529O20.2, ADAP1, NUPR1, SIX6, AFM, TRIM15,
FAM30B, IGKV1D-12, RP11-321E2.2, HMGB1P17, IGKV1-33, LINGO3, CCDC182, TRAJ45, USP17L9P, MTND2P11, RP11-501H19.2, RP13-347D8.7, ATP5PBP4, CTD-2351A8.1, IGHV3-57, KRTAP5-6, MTND4LP20, PRAMEF15, PRAMEF26, RP11-363G10.3, RP13-644M16.4, UBQLN1P1, ADGRF2P, TXNL1P1, OR4K6P,
KLHL14, OR5I1, RBM47, RP11-404K5.2, KRT26, OR6N2, SLC12A5, GPRC5A, CFAP65, MTND6P10, RP11-633G11.1, PLA2G2F, PRPS1P1, USP17L22, NANOGP10, HSPE1P26, REG1B, RP11-249L12.1, IGHJ3P, C12orf42, PEX12P1, TMCO5B, CR2, GABRA3, ANTXRLP1,
IGKV6-21, CFAP70, AC009237.13, AC009237.5, AC130464.1, AC151960.1, IGKV3D-25, NR1H5P, OR14C36, OR2U1P, OR51H2P, PDCL2P1, RP11-323C15.1, RP11-432M8.20, RP11-529A4.9, IGLV6-57, GPC2, OR6C66P, LARP1BP3, OR5AR1, TNRC18P3, FRG2IP, AC114783.1, TRAJ12, MLECP1,
RP11-598D12.5, IGKV2-30, SALL4P2, IGKJ4, ARRDC5, VN1R32P, RP3-428A13.1, MS4A1, RP11-702C7.2, MTND1P26, MTCYBP11, MUC5B, PGAM4P2, PMEL, IGHV3-73, TTBK1, SEPTIN7P2, AC144838.2, RP11-647P12.2, IGHV3-53, MAGEB18, IGHV1-24, SRRM4, TRAJ39, E2F4P1,
RP11-578F21.4, BANK1, PDP2, TRGJP1, REG1A, SAGE4P, PRSS3P3, TRAV41, NDP, KCNC1, RP11-188P8.3, GOLGA6L2, MBL2, GOT2P1, RPL31P54, RP11-405F3.2, AC009784.4, IGKJ2, TRBV19, NMNAT1P3, TRAV38-1, CSH1, DUX4L18, RP5-1050K3.3, NXF2B,
GAD2, GOLGA2, TRIM53BP, RP11-368M16.7, OLIG1, TRAJ19, IGSF9, TNR, HOXB13, RP11-566K19.5, KCNK6, FAM90A13, IGKV1-5, IFT81, HMGN1P8, TMEM78, ZNF19, OR52E7P, PRAMEF5, TNRC18P2, PABPC1P6, CH507-254M2.5, KLK4, AC073143.1, ACNATP,
CTC-457E21.5, ELL2P4, GAGE12H, IGLV3-30, LLNLF-191E4.2, MTCO2P7, OR11Q1P, OR2AS2P, OR5T2, OR6D1P, OR7E160P, RP1-253B10.2, RP11-104D21.2, RP11-291C6.1, RP11-419C19.3, RP11-432M8.16, RP11-715G15.2, RP13-34L8.8, RPL23AP54, SAA3P, SPRR1A, TRGV11, AC067945.3, CDRT15P2, RP11-815I9.3,
RP11-111A24.2, RP11-496I2.7, UBQLN4P2, CT476828.21, CT476828.5, BNIP3P2, NWD2, PRR9, TRAJ13, QTRT1P1, RP11-793L10.1, RPL9P33, CH17-60O17.7, OR51A6P, IGHV3-15, CNNM1, TCP11X3P, PPM1E, RP4-673D20.5, RP11-362I1.2, RP11-1003J3.1, ADGRG5, GTF2F2P2, AC137527.2, IGHV3-32
